LBX1-AS1
Homo sapiens, miEAA, NPInter mature

microRNAs (5):
hsa-miR-185-3p, hsa-miR-296-3p, hsa-miR-3184-3p, hsa-miR-4306, hsa-miR-4644
